# GW856805X

Organism: Homo sapiens
Source: Probes & Drugs

Targets (21):
- ABL1 (ABL proto-oncogene 1, non-receptor tyrosine kinase): inhibitor; biochemical pActivity 5.85
- ABL2 (ABL proto-oncogene 2, non-receptor tyrosine kinase): inhibitor; biochemical pActivity 6.5
- ACVR2B (activin A receptor type 2B): inhibitor; biochemical pActivity 5.9
- BCR (BCR activator of RhoGEF and GTPase): inhibitor; biochemical pActivity 7.1
- CDC42 (cell division cycle 42): inhibitor; biochemical pActivity 5.84
- EPHA1 (EPH receptor A1): inhibitor; biochemical pActivity 8.99
- EPHA2 (EPH receptor A2): inhibitor; biochemical pActivity 7.73
- EPHA4 (EPH receptor A4): inhibitor; biochemical pActivity 7.66
- EPHA5 (EPH receptor A5): inhibitor; biochemical pActivity 7.78
- EPHB1 (EPH receptor B1): inhibitor; biochemical pActivity 7.59
- EPHB2 (EPH receptor B2): inhibitor; biochemical pActivity 7.53
- EPHB3 (EPH receptor B3): inhibitor; biochemical pActivity 7.5
- EPHB4 (EPH receptor B4): inhibitor; biochemical pActivity 8.01
- FRK (fyn related Src family tyrosine kinase): inhibitor; biochemical pActivity 7.35
- FYN (FYN proto-oncogene, Src family tyrosine kinase): inhibitor; biochemical pActivity 7.12
- GAK (cyclin G associated kinase): inhibitor; biochemical pActivity 7.16
- PTK6 (protein tyrosine kinase 6): inhibitor; biochemical pActivity 6.14
- RET (ret proto-oncogene): inhibitor; biochemical pActivity 6.95
- RIPK2 (receptor interacting serine/threonine kinase 2): inhibitor; biochemical pActivity 7.96
- RIPK3 (receptor interacting serine/threonine kinase 3): inhibitor; biochemical pActivity 6.27
- TGFBR2 (transforming growth factor beta receptor 2): inhibitor; biochemical pActivity 6.89
